microRNA set: OVCA2
Species: Homo sapiens
Database: miEAA, miRTarBase mature

microRNAs (1):
hsa-miR-155-5p
